Organism: Homo sapiens
Source: Enrichr library ENCODE Histone Modifications 2015
Set type: genes marked by a histone modification in a cell type, from ChIP-seq
Resource: http://genome.ucsc.edu/ENCODE/downloads.html

Genes (2000):
A1BG, AAR2, AASDHPPT, ABCA6, ABCB10, ABCB7, ABCB8, ABCF2, ABCF3, ABCG1, ABCG2, ABHD11, ABHD13, ABHD17B, ABHD6, ABRAXAS1, ACAD11, ACAD9, ACBD6, ACOT13, ACOT8, ACOX1, ACP2, ACTR5, ACTRT3,
ACVR1, ACVR2B, ACY1, ADA, ADAM19, ADAMTS3, ADCK5, ADCY3, ADH5, ADIPOR2, ADPGK, ADPRH, ADPRM, AFDN, AFG3L2, AFTPH, AGBL2, AGO3, AGRN, AIDA, AIFM1, AIFM2, AIMP2, AIP, AK7,
AK9, AKAP11, AKAP7, AKAP9, ALDH4A1, ALG8, ALKBH4, ALPK1, AMACR, AMMECR1L, AMZ2, ANAPC1, ANAPC7, ANKHD1, ANKHD1-EIF4EBP3, ANKMY1, ANKRA2, ANKRD18B, ANKRD27, ANKZF1, ANXA4, AP1M1, AP3M1, AP3S1, AP5S1,
APAF1, APBB1, APEH, APEX1, APMAP, APOL1, APOOL, ARB2A, AREL1, ARFIP1, ARHGAP26, ARHGAP42, ARHGAP5, ARID4A, ARL1, ARL15, ARL2, ARL2-SNX15, ARL2BP, ARL4D, ARL6IP6, ARMC1, ARPIN, ARPIN-AP3S2, ARSK,
ASAH2B, ASAP3, ASB8, ASCC2, ASTE1, ATAD1, ATAD3B, ATF6, ATG10, ATG12, ATG14, ATG4C, ATG9A, ATOSA, ATP11C, ATP13A1, ATP1A1-AS1, ATP5PD, ATP6AP2, ATP6V0A1, ATP6V1E1, ATP7A, ATP9B, ATRN, AUP1,
AURKA, AURKAIP1, B3GAT3, B3GNT1, B3GNT2, B9D2, BANK1, BBIP1, BBS9, BCAR1, BCAS2, BCAT2, BCKDHA, BCL2L13, BEX4, BICD2, BIN3, BIRC3, BLM, BMS1P4, BORA, BORCS8, BORCS8-MEF2B, BPGM, BPHL,
BRAF, BRAP, BRCA1, BRIX1, BRMS1L, BROX, BRWD1, BRWD3, BSCL2, BTAF1, BTBD8, BTD, BTN2A1, BTN2A3P, BTN3A1, BTN3A2, C11ORF48, C11orf71, C14orf93, C15orf40, C16orf46, C16orf86, C17orf100, C18ORF21, C19orf25,
C1orf174, C1orf220, C1orf74, C1QTNF6, C21orf91, C22orf15, C2CD3, C2orf68, C3AR1, C4orf36, C4orf51, C6orf52, C8orf74, C9orf78, CABCOCO1, CALCOCO1, CALML4, CAMK1, CAMK2N1, CAMKMT, CAMSAP1, CAPG, CAPS2, CASC15, CASP12,
CASP8AP2, CASTOR3P, CAT, CATSPERE, CBFA2T2, CBY1, CCDC110, CCDC134, CCDC138, CCDC157, CCDC169, CCDC169-SOHLH2, CCDC174, CCDC180, CCDC24, CCDC28A, CCDC34, CCDC43, CCDC68, CCDC82, CCN2, CCND3, CCNL2, CCNQ, CCNYL1,
CCSER1, CCT6A2P, CD58, CD68, CDC23, CDC25B, CDC40, CDCA5, CDIN1, CDIPT, CDK11A, CDK11B, CDK5RAP2, CDKL2, CDKL3, CDT1, CEBPZ, CENPA, CENPBD1P, CENPK, CENPN, CENPP, CENPQ, CEP104, CEP131,
CEP162, CEP290, CEP350, CEP41, CEP44, CEP55, CEP70, CEP78, CEP83, CERS5, CES2, CETN3, CFAP126, CFAP20DC, CFAP251, CFAP44, CFAP68, CFP, CHAC2, CHAF1A, CHAMP1, CHCHD1, CHCHD10, CHCHD5, CHKA,
CHLSN, CHM, CIAPIN1, CIMAP1C, CIMIP5, CINP, CIRSR, CISH, CKAP2, CLCN7, CLDN7, CLEC2B, CLP1, CLPTM1L, CLTC, CLTCL1, CLUH, CMPK2, CMSS1, CNNM3, CNOT7, CNOT8, CNPY4, COA1, COA7,
COMMD6, COMMD8, COPB1, COPB2, COPE, COPG2, COPS2, COPZ1, COQ7, COQ9, COTL1, COX11, COXFA4, CPAP, CPOX, CPQ, CPSF2, CPSF7, CREB3, CREBL2, CRELD2, CRIPT, CRNDE, CRPPA, CSF2RB,
CSNK2A1, CSTF1, CSTF2, CSTF2T, CTDP1, CTDSP1, CTNS, CTR9, CUEDC1, CUL1, CUL9, CUTC, CWC15, CWC22, CWC25, CXCL3, CYB5D2, CYBC1, CYP27A1, CYP4V2, CYRIB, CYTH1, DAB2IP, DACH1, DAGLB,
DAP, DCAF11, DCAF12L1, DCAF15, DCAF17, DCPH1, DDIT3, DDOST, DDX12P, DDX19A, DDX23, DDX50, DDX52, DDX55, DDX59, DDX6, DEDD, DELE1, DEMA1, DERL3, DFFB, DGCR6, DHFR, DHRS1, DHX30,
DHX35, DHX38, DHX57, DICER1, DIDO1, DIS3L2, DISP1, DMAP1, DNAAF11, DNAH6, DNAH7, DNAH8, DNAJA3, DNAJB11, DNAJB2, DNAJB5, DNAJC18, DNAJC27, DNAJC27-AS1, DNAJC28, DNAJC30, DNAL1, DOLK, DPAGT1, DPCD,
DPH3, DPH5, DPH7, DPY19L3, DPY30, DRC9, DROSHA, DRP2, DSEL, DST, DTWD1, DTX3L, DXO, DYNC2H1, DYNC2I2, DYNLRB2, DZIP3, E2F4, E2F5, EBLN3P, ECD, ECH1, ECSIT, EDC3, EDEM2,
EEF1AKMT2, EEIG1, EEIG2, EFCAB13, EFCAB14, EFCAB6, EFCAB7, EFHD1, EFNA1, EHHADH, EID3, EIF2AK3, EIF3F, EIF3J, EIF3L, EIF4A3, EIF4ENIF1, EIF5A2, ELMOD3, ELP2, ELP4, EMC4, EMC7, EMC9, EMD,
EMG1, EML1, EMSY, ENDOG, ENO4, ENTPD3-AS1, ENTPD6, ENTR1, EOLA1, EPB41L5, EPHA5, EPS15L1, EPSTI1, ERAL1, ERBIN, ERCC2, ERCC6L2-AS1, ERH, ERICH6, ERMARD, ERN1, ERP44, ERVFRD-1, ERVK13-1, ESF1,
ETF1, ETV2, EVC, EVI2B, EXO1, EXO5, EXOC3, EXOC3-AS1, EXOSC1, EXOSC2, FAF1, FAHD1, FAM114A2, FAM131A, FAM13A, FAM149B1, FAM156A, FAM161B, FAM185A, FAM227B, FAM229B, FAM234B, FAM3D, FAM53A, FAM76A,
FAM86C1P, FAM86C2P, FAM86EP, FAM86FP, FAM86HP, FAN1, FANCD2, FARSB, FAS, FASN, FBXL3, FBXO10, FBXO17, FCF1, FGF14-IT1, FIG4, FIGN, FKBP10, FKBP15, FKTN, FLJ40852, FLOT2, FLVCR1, FLYWCH2, FMC1,
FMO4, FMO5, FNDC4, FNIP2, FPGT, FPGT-TNNI3K, FRAS1, FRAT1, FRG1BP, FTO, FTSJ1, FUBP3, FUT2BP, FZD1, GAA, GABARAP, GABPB2, GALK2, GALM, GALNT11, GALNT15, GAN, GARIN5A, GATAD2A, GBF1,
GBGT1, GBP2, GCDH, GCKR, GCOM1, GDAP2, GEM, GET3, GFOD3P, GGACT, GGCT, GGH, GHDC, GID4, GLIDR, GLMN, GLMP, GLOD4, GLRB, GMCL1, GMPPA, GMPPB, GNAQ, GNB1L, GNB2,
GNS, GOLGA2, GOLIM4, GOLM2, GOPC, GOT1, GP6, GPALPP1, GPAM, GPAT3, GPATCH11, GPATCH2, GPATCH4, GPER1, GPR143, GPR3, GPRASP3, GPX1, GPX7, GRHPR, GRIPAP1, GRK6, GSDMD, GSS, GSTCD,
GSTO2, GSTT1, GTF2F1, GTF2H5, GTF3C5, GTPBP10, GTPBP4, GTSE1, GUCD1, GUSBP5, GYS1, H2AC20, H2AC25, H2AC8, H2BC11, H4C8, HACL1, HAGH, HASPIN, HAUS2, HAUS6, HAUS8, HAX1, HCFC2, HCG25,
HDAC1, HDAC3, HDAC5, HEATR5B, HEATR6, HECTD4, HELB, HELLS, HELQ, HELZ, HEMK1, HEXA-AS1, HEXIM2, HINT2, HMBOX1, HMGCR, HMGCS1, HMOX1, HNRNPA1L2, HNRNPH2, HOMER1, HOMEZ, HOXB2, HPS4, HRH1,
HS1BP3, HSD17B11, HSD52, HSPA2, HSPA4, HSPA5, HTATIP2, HYCC2, HYKK, IARS1, IBTK, ICE1, IDH1, IDH3A, IDH3B, IDUA, IFI27L2, IFI44, IFIT2, IFIT3, IFIT5, IFITM2, IFITM3, IFRD1, IFT172,
IFT22, IFT56, IFT74, IGF1R, IK, IKBKG, IL11RA, IL12A, IL1RAPL1, IL33R, IL4I1, ILF2, IMP4, ING2, ING3, ING4, INKA2, INO80, INPP5A, INTS12, INTS13, INTS14, INTS4, INTU, INVS,
IPO13, IRAK3, IRAK4, IRF1, ISY1, ISY1-RAB43, ITGA3, ITGB1BP1, ITGB3BP, IWS1, IZUMO1, JAK2, JAK3, JMJD1C, JMJD6, JMJD8, JRKL, JUNB, KANK2, KAT6B, KAT7, KATNAL2, KATNIP, KAZALD1, KBTBD3,
KBTBD6, KBTBD7, KCNAB2, KCNMB1, KCNQ1OT1, KCTD10, KCTD13, KCTD15, KCTD4, KCTD5, KCTD7, KDELR3, KDM1B, KDM4D, KHDC4, KHDRBS3, KIAA0319L, KIAA0753, KIAA0825, KIAA1586, KIAA1958, KIAA2013, KICS2, KIF13B, KIF14,
KIF16B, KIF18B, KIF3C, KIF4A, KIF9, KLC1, KLC4, KLF13, KLHDC1, KLHDC10, KLHDC3, KLHDC4, KLHDC8B, KLHL18, KLHL2, KLHL22, KPTN, KRT10-AS1, KYAT3, LAMC2, LAMTOR4, LARS1, LCLAT1, LDLRAD2, LEO1,
LETM1, LGALSL, LIMD1, LINC00235, LINC00339, LINC00460, LINC00471, LINC01600, LINC02716, LINS1, LLPH, LMBRD2, LMLN, LOC100127983, LOC100128288, LOC100128640, LOC100128822, LOC100128993, LOC100129046, LOC100130855, LOC100131067, LOC100131434, LOC100131496, LOC100132352, LOC100132707,
LOC100133612, LOC100144602, LOC100268168, LOC100271836, LOC100272217, LOC100288122, LOC100289178, LOC100289495, LOC100379224, LOC100499484, LOC100505648, LOC100505666, LOC100505681, LOC100505687, LOC100505702, LOC100505715, LOC100505738, LOC100506178, LOC100506314, LOC100506686, LOC100506844, LOC100507053, LOC100507250, LOC100507462, LOC100507634,
LOC100630918, LOC144486, LOC148189, LOC154761, LOC158572, LOC219347, LOC220729, LOC253039, LOC254128, LOC255512, LOC257358, LOC257396, LOC283481, LOC284385, LOC284408, LOC284440, LOC284837, LOC339290, LOC339803, LOC344595, LOC387723, LOC400604, LOC400657, LOC400752, LOC400891,
LOC439994, LOC441242, LOC554206, LOC595101, LOC641298, LOC642846, LOC645431, LOC645513, LOC646851, LOC647979, LOC654342, LOC728024, LOC728084, LOC728190, LOC728558, LOC728752, LOC729506, LOC730102, LOC731275, LOC92249, LPCAT3, LPCAT4, LPGAT1, LPP-AS2, LRBA,
LRPPRC, LRRC34, LRRC42, LRRC47, LRRC49, LRRC57, LRRCC1, LRRIQ3, LRRK1, LRRTM2, LRWD1, LSM1, LSM3, LTN1, LYAR, LYPLA2, LYRM7, LYSMD1, LYST, LZTR1, MACF1, MACO1, MAD2L1, MADD, MAK,
MAK16, MALT1, MAN2C1, MANF, MAP2K7, MAP3K13, MAP3K4, MAP3K7, MAP3K7CL, MAPK14, MAPK9, MARF1, MAT2A, MAU2, MBTPS1, MCCC2, MCM10, MCM8, MCRIP1, MDK, MDN1, MDP1, MECR, MED1, MED13L,
MED16, MED21, MED27, MED28, MED30, MED31, MED6, MED7, METTL1, METTL14, METTL17, METTL21A, METTL23, METTL25, METTL25B, METTL27, METTL2A, MEX3B, MFAP3, MFN1, MFSD1, MGC16703, MICALL1, MICU3, MIER3,
MIIP, MINDY2, MIR1205, MIR145, MIR1538, MIR216A, MIR3649, MIR3655, MIR3936HG, MIR3978, MIR4466, MIR4676, MIR4687, MIR4784, MIR647, MIR663A, MIR718, MIS18A, MKRN2, MLKL, MLLT10P1, MMP10, MMP16, MMP7, MMUT,
MOB3A, MOB3C, MOCS2, MOK, MON1A, MOSPD2, MPHOSPH6, MPI, MPST, MRE11, MRM1, MRM2, MRM3, MRNIP, MROCKI, MRPL1, MRPL11, MRPL12, MRPL20, MRPL24, MRPL32, MRPL43, MRPL45P2, MRPL47, MRPL57,
MRPS14, MRPS15, MRPS16, MRPS18A, MRPS21, MRRF, MSANTD4, MSH6, MSL3B, MT1X, MTARC2, MTF1, MTFR2, MTG2, MTHFSD, MTIF2, MTMR2, MTO1, MTOR, MTRF1, MTRFR, MTRR, MVD, MX1, MXD3,
MYBBP1A, MYBL1, MYCBP, MYH16, MYL6B, MYL9, MYLK-AS1, MYO1D, MYO5C, MYOZ2, MYPN, MYZAP, MZT1, N4BP2, N4BP2L1, NAGPA, NAGS, NAPEPLD, NAT9, NBEAL1, NBPF1, NCOA7, NDRG1, NDUFA1, NDUFA10,
NDUFA11, NDUFA13, NDUFA2, NDUFA9, NDUFAF1, NDUFAF3, NDUFAF5, NDUFAF7, NDUFAF8, NDUFB11, NDUFB3, NDUFS3, NDUFV3, NECAB3, NECAP1, NEIL2, NEK1, NEK11, NEK2, NEK8, NELFA, NEMP1, NFATC2, NFIC, NFKBIZ,
NFYA, NGDN, NGLY1, NHLRC1, NHSL3, NID2, NIN, NIPA1, NIPAL1, NIPSNAP1, NLN, NME6, NMI, NMRK1, NMT1, NOC4L, NOL11, NOL6, NOL7, NOL8, NOLC1, NOP16, NOP53, NOP9, NOS1AP,
NOSIP, NPAT, NPC2, NPHP1, NPRL2, NQO1, NR1H2, NSDHL, NSL1, NSMCE1, NSUN3, NTAQ1, NTPCR, NUBPL, NUCB2, NUDT1, NUDT11, NUDT18, NUDT22, NUDT9, NUFIP1, NUP133, NUP188, NUP93, NVL,
NXT1, OAZ2, OCEL1, OCRL, OFD1, OGFOD1, OGFOD3, OGFRL1, OGG1, OPA3, ORC1, ORC2, ORC3, OSBPL7, OSGEP, OTUD1, OTULIN, OXNAD1, OXSM, P4HA2, PABIR1, PABIR2, PACRGL, PACS1, PACS2,
PAF1, PAGR1, PAK1IP1, PAM16, PAN2, PAPSS1, PAQR3, PAQR8, PARP10, PASK, PATL1, PAXX, PCBP4, PCDH18, PCED1A, PCNT, PCOTH, PCSK5, PCYOX1, PCYT1A, PDAP1, PDCD1LG2, PDE1A, PDGFC, PDHA1,
PDK2, PDLIM1, PDSS1, PDSS2, PDXDC2P, PDZD11, PDZK1IP1, PEMT, PER2, PET100, PEX1, PEX10, PEX11A, PEX11G, PEX12, PEX13, PEX16, PEX26, PEX5, PEX6, PFKFB3, PGLS, PGM2L1, PGP, PHAF1,
PHAX, PHB2, PHF10, PHKA1, PHKB, PHTF2, PI4KA, PIBF1, PICK1, PIGA, PIGF, PIGG, PIGK, PIGQ, PIGS, PIGU, PIGX, PIGY, PIK3R2, PIKFYVE, PILRB, PIN4, PIP4P2, PKD2L2, PLA1A,
PLA2G15, PLA2R1, PLAG1, PLAGL2, PLCL2, PLD6, PLEK2, PLEKHM3, PLEKHN1, PLOD1, PLOD3, PLPP1, PLRG1, PLXNA3, PLXNA4, PMPCA, PMS1, PMS2, PMS2P5, PNPT1, PODNL1, POGLUT1, POLB, POLD1, POLD2,
POLDIP2, POLDIP3, POLE, POLE2, POLE4, POLH, POLL, POLQ, POLR1C, POLR1H, POLR3C, POLR3F, POM121C, PON2, POP4, POPDC1, POR, PORCN, PPCS, PPDPF, PPIB, PPIL3, PPP1R2, PPP1R21, PPP1R42,
PPP2R3C, PPP2R5D, PPP3CA-DT, PPT1, PRCC, PRCD, PRDM10, PRDX5, PRECSIT, PREPL, PRH1-PRR4, PRICKLE3, PRIM2, PRKAB2, PRKACB, PRKAG1, PRKAR2A, PRKRIP1, PRMT2, PRMT9, PRORSD1P, PRPF31, PRPF38A, PRPF4, PRR12,
PRR13, PRTFDC1, PRTG, PSENEN, PSMA2, PSMB1, PSMB6, PSMC4, PSMC5, PSME3, PSMG1, PSMG2, PTBP3, PTCD3, PTGFRN, PTPDC1, PTPN18, PTPRM, PTRH1, PTRH2, PUS1, PUSL1, PXK, PYGO1, QARS,
QPCT, QPCTL, QRSL1, QTRT2, RAB11FIP2, RAB1B, RAB27A, RAB28, RAB3IP, RAB40C, RAB4B, RAB4B-EGLN2, RABEPK, RAD1, RAD17, RAD51, RAD54L, RALBP1, RALGPS2, RANBP10, RANBP2, RAP1GDS1, RAP2A, RARS2, RASA1,
RASD1, RASSF2, RASSF8, RAVER1, RB1CC1, RBBP4, RBBP5, RBM10, RBM24, RBM26, RBM27, RBM42, RBMX2, RBMXL1, RBSN, RCAN1, RCOR1, RECQL, RECQL4, RELB, REPS2, RETREG3, RETSAT, REV3L, RFK,
RFPL3, RFT1, RFX1, RGS22, RGS5, RGS9BP, RHEBL1, RIC8A, RIMOC1, RIN1, RIOK1, RIOX2, RMND5A, RMND5B, RNF113A, RNF135, RNF167, RNF181, RNF182, RNF20, RNF26, RNF32, RNF32-DT, RNGTT, RNLS,
RNMT, RNU11, RNU6ATAC, RPAP2, RPAP3, RPE, RPL26, RPL26L1, RPL39L, RPL7L1, RPP25L, RPP40, RPS12, RPS2, RPS6KB1, RPUSD3, RPUSD4, RRAGC, RRP15, RRP36, RSPH14, RSPH3, RSPRY1, RSU1, RTL10,
RTL8A, RTTN, RUSF1, RUVBL1, RWDD2A, RWDD3, RYBP, S100A13, SAC3D1, SAMD12, SAMD9, SANBR, SAP18, SARNP, SARS2, SAT1, SAYSD1, SCARA3, SCFD1, SCLY, SCNM1, SCRN3, SCYL3, SDF2L1, SDHAF1,
SDHAP1, SEC14L2, SEC16A, SEC22A, SEC23A, SEC24B, SEC24C, SEC61A2, SELENOF, SEMA3A, SENP2, SENP7, SEPTIN7P2, SERAC1, SERPINB9P1, SETD3, SETD4, SETD5, SETD6, SETDB1, SETDB2, SF3B2, SFT2D1, SGF29, SGMS1,
SH3BGRL2, SH3KBP1, SHPRH, SIRAL1, SIRPB2, SIRT5, SIVA1, SKAP2, SKIC8, SKP2, SLC10A3, SLC10A7, SLC12A2, SLC16A4, SLC17A5, SLC18B1, SLC19A1, SLC25A12, SLC25A14, SLC25A20, SLC25A21, SLC25A27, SLC25A4, SLC25A46, SLC25A6,
SLC26A6, SLC30A6, SLC30A9, SLC35A4, SLC35E3, SLC35E4, SLC35G1, SLC38A10, SLC38A9, SLC49A3, SLC52A2, SLC5A6, SLC60A2, SLC66A1LP, SLC67A2, SLC71A2, SLC71A3P, SLC9A6, SLC9B1, SLF1, SLIRP-OT1, SLX4, SMAGP, SMARCAL1, SMARCD1,
SMARCE1, SMC3, SMIM20, SMIM26, SMIM5, SMIM7, SMNDC1, SMPD2, SMURF1, SNHG12, SNORA21, SNORA24, SNORA27, SNORD21, SNORD26, SNORD55, SNORD82, SNORD95, SNRNP200, SNX14, SNX16, SNX21, SNX24, SNX25, SNX27,
SORBS1, SOS2, SOX12, SP110, SP140L, SP2, SPAG16, SPAG8, SPATA13, SPATA24, SPATA33, SPATA4, SPATA6L, SPC24, SPCS1, SPG21, SPIDR, SPNS1, SPSB2, SRCAP, SREBF2, SRGAP1, SRP72, SRRD, SRRM1,
SSBP1, ST13, ST20, ST3GAL1, ST7-OT4, STAG3L4, STAP2, STARD10, STARD3, STAT2, STAT3, STIMATE, STIMATE-MUSTN1, STOML2, STRN, STT3B, STX2, STX4, STXBP4, SUCO, SUGT1, SUMF1, SUOX, SUPT3H, SUPT5H,
SUPT6H, SUV39H1, SUV39H2, SWT1, SYF2, SYNCRIP, SYT1, SYVN1, TAB2, TAB3, TADA2A, TAF13, TAF1A, TAF2, TAF7, TAF9B, TAGLN, TAOK1, TAPT1, TARS2, TATDN3, TBC1D10A, TBC1D16, TBC1D19, TBC1D22A,
TBC1D25, TBC1D4, TBC1D8B, TBC1D9, TBCD, TBCE, TBL1X, TBL1XR1, TBL2, TBL3, TBX3, TCF25, TCIRG1, TDP2, TDRP, TECPR2, TEFM, TENT5A, TEX22, TFIP11, TGFB1I1, TGFBR1, THADA, THAP12, THAP7,
THEM6, THOC5, THOC7, THYN1, TIGAR, TIGD6, TIMM17A, TIMM21, TIMM29, TIMM44, TIMM8B, TIMMDC1, TIMP1, TIPE1, TLK2, TLN1, TM7SF3, TM9SF1, TMCO4, TMED1, TMED2, TMED4, TMED8, TMEFF1, TMEM101,
TMEM106A, TMEM106B, TMEM126A, TMEM126B, TMEM131L, TMEM140, TMEM143, TMEM147, TMEM14B, TMEM167A, TMEM183A, TMEM183BP, TMEM204, TMEM216, TMEM230, TMEM242, TMEM243, TMEM42, TMEM45A, TMEM64, TMEM68, TMEM86A, TMEM8B, TMEM9B, TMSB4X,
TMTC2, TMTC3, TMUB2, TMX2, TMX2-CTNND1, TMX4, TNFAIP8, TNFRSF11B, TOGARAM1, TOLLIP, TOM1L2, TOMM6, TOP2B, TOPBP1, TOR2A, TOX4, TP53BP1, TP53I13, TPD52, TPM2, TPP2, TPRA1, TPRG1L, TPRN, TRAM1L1,
TRAP1, TRAPPC11, TRAPPC2, TRIAP1, TRIB2, TRIM13, TRIM14, TRIM52, TRIP4, TRMO, TRMT11, TRMT13, TRMT61A, TRPC1, TRPM7, TRPT1, TSC1, TSEN15, TSG101, TSPAN11, TSPAN13, TSPAN17, TSPAN31, TSPYL2, TSR3,
TSTD2, TTBK2, TTC14, TTC27, TTC28-AS1, TTI2, TTK, TTLL13, TTPAL, TUBB2A, TUBB4B, TUBG2, TUBGCP6, TUFM, TUT4, TWNK, TWSG1, TXLNG, TXNDC11, TXNDC17, TXNIP, TXNL4A, TYK2, U2AF1L4, UBA7,
UBAC2-AS1, UBALD2, UBAP2L, UBE2D4, UBE2E2, UBE2Q2P1, UBE2W, UBL4A, UBL5, UBLCP1, UBR1, UBXN8, UEVLD, UFL1, UFM1, UFSP1, UFSP2, UGGT2, ULBP2, ULK1, ULK3, UNC50, UPF3B, UQCC3, UQCC6,
UQCR10, UQCRC2, UQCRQ, URB1-DT, URB2, URGCP, UROD, USE1, USHBP1, USP18, USP24, USP45, USP51, USP8, UTP23, UTP3, UVSSA, VAMP2, VCF1, VCPKMT, VEZT, VIRMA, VMP1, VPS11, VPS13B,
VPS16, VPS26C, VPS33A, VPS37A, VPS37C, VPS45, VPS4A, VPS4B, VPS50, VPS53, VPS54, VRK3, VSIG10, VTA1, VTI1A, VWA5A, WASHC2C, WDFY2, WDFY3, WDR18, WDR3, WDR31, WDR48, WDR55, WDR6,
WDR7, WDR73, WDR75, WDR82, WDR83OS, WDR89, WDR91, WDR93, WDSUB1, WDTC1, WIPF2, WSB2, WWC2, WWC3, WWOX, XAF1, XKR8, XPC, XPO5, XRCC4, YAE1, YIPF1, YIPF2, YIPF3, YRDC,
ZBED5, ZBED8L, ZBTB25, ZBTB45, ZBTB49, ZBTB5, ZC3H18, ZCCHC14, ZCCHC17, ZCCHC9, ZDHHC12, ZDHHC4, ZDHHC5, ZDHHC6, ZDHHC7, ZER1, ZFAND4, ZFHX2, ZFP62, ZFP69B, ZFPL1, ZFYVE16, ZHX1-C8orf76, ZHX2, ZNF10,
ZNF101, ZNF142, ZNF143, ZNF155, ZNF174, ZNF18, ZNF180, ZNF217, ZNF230, ZNF251, ZNF26, ZNF266, ZNF271P, ZNF284, ZNF286B, ZNF292, ZNF296, ZNF300, ZNF300P1, ZNF302, ZNF346, ZNF347, ZNF354C, ZNF365, ZNF397,
ZNF417, ZNF426, ZNF432, ZNF440, ZNF442, ZNF45, ZNF451, ZNF460, ZNF461, ZNF471, ZNF474, ZNF484, ZNF496, ZNF510, ZNF527, ZNF528, ZNF543, ZNF544, ZNF546, ZNF559-ZNF177, ZNF565, ZNF566, ZNF568, ZNF57, ZNF573,
ZNF574, ZNF576, ZNF580, ZNF582, ZNF586, ZNF592, ZNF613, ZNF614, ZNF615, ZNF619, ZNF623, ZNF625, ZNF625-ZNF20, ZNF628, ZNF684, ZNF70, ZNF717, ZNF726, ZNF740, ZNF747, ZNF749, ZNF76, ZNF764, ZNF773, ZNF780B,
ZNF783, ZNF784, ZNF799, ZNF8, ZNF805, ZNF808, ZNF813, ZNF821, ZNF83, ZNF837, ZNF839, ZNF843, ZNF846, ZNF875, ZNG1C, ZNG1E, ZNHIT1, ZRANB3, ZSCAN21, ZSCAN25, ZSCAN30, ZSCAN32, ZSCAN9, ZSWIM8, ZWINT

Gene set: H3K27ac endothelial cell of umbilical vein hg19
